Disease: Oguchi disease-1
Species: Mus musculus
Database: Alliance of Genome Resources disease annotations
Description: A congenital stationary night blindness characterized by congenital static night blindness, a golden or gray-white discoloration of the fundus that disappears in the dark-adapted state and typically normal function of all other visual functions that has material basis in homozygous or compound heterozygous mutation in the SAG gene on chromosome 2q37.
Identifier: DOID:0110712
Synonyms: congenital stationary night blindness Oguchi type 1; CSNBO1
Parent terms: is a congenital stationary night blindness; is a autosomal recessive disease
Evidence codes: IEA electronic annotation

Associated genes (1):
- Sag (S-antigen, retina and pineal gland (arrestin)): implicated via orthology, IEA based on SAG (Hsa)
